Organism: Homo sapiens
Source: Harmonizome dataset GO Cellular Component Annotations 2023
Set type: cellular component
Association: gene-cellular component associations from curated gene annotations
Measurement: association by literature curation

Genes (18):
DDX4, HELZ2, MAEL, SNRPG, MOV10, PIWIL3, DDX3X, TDRD1, DDX3Y, EXD1, MOV10L1, PIWIL2, HENMT1, CARHSP1, PIWIL4, SNRPGP15, PIWIL1, HELZ

Gene list: germ plasm
Differentiated cytoplasm associated with a pole of an oocyte, egg or early embryo that will be inherited by the cells that will give rise to the germ line. (Gene Ontology, GO_0060293)
Link: http://amigo.geneontology.org/amigo/term/GO:0060293
